# nua4 histone acetyltransferase complex

Organism: Homo sapiens
Source: Harmonizome dataset GO Cellular Component Annotations 2015
Set type: cellular component

A complex having histone acetylase activity on chromatin, as well as ATPase, DNA helicase and structural DNA binding activities. The complex is thought to be involved in double-strand DNA break repair. Subunits of the human complex include HTATIP/TIP60, TRRAP, RUVBL1, BUVBL2, beta-actin and BAF53/ACTL6A. In yeast, the complex has 13 subunits, including the catalytic subunit Esa1 (homologous to human Tip60). (Gene Ontology, GO_0035267)

Genes (15):
MEAF6, RUVBL1, ACTB, ING3, ACTL6A, DMAP1, RUVBL2, BRD8, EPC2, EPC1, EP400, KAT5, MORF4L1, YEATS4, TRRAP

Link: http://amigo.geneontology.org/amigo/term/GO:0035267
